Organism: Homo sapiens
Source: Human Phenotype Ontology gene annotations (part 2 of 2)

Genes with this phenotype in their diseases, continued:
- NARS2: combined oxidative phosphorylation defect type 24 (OMIM:616239)
- NDE1: Lissencephaly syndrome, Norman-Roberts type (ORPHA:89844, occasional)
- NDUFA2 (NADH:ubiquinone oxidoreductase subunit A2): mitochondrial complex I deficiency, nuclear type 13 (OMIM:618235, 1/1)
- NEDD4L: periventricular nodular heterotopia 7 (OMIM:617201, 1/7)
- NEUROD2 (neuronal differentiation 2): Early infantile developmental and epileptic encephalopathy (ORPHA:1934, occasional); developmental and epileptic encephalopathy, 72 (OMIM:618374, 1/2)
- NEXMIF (neurite extension and migration factor): X-linked intellectual disability, Cantagrel type (ORPHA:85277, frequent)
- NF1: Neurofibromatosis type 1 due to NF1 mutation or intragenic deletion (ORPHA:363700, occasional)
- NFIA: brain malformations with or without urinary tract defects (OMIM:613735, 1/1)
- NFIX (nuclear factor I X): Marshall-Smith syndrome (OMIM:602535, 2/10); Malan overgrowth syndrome (ORPHA:420179, frequent); Malan overgrowth syndrome (OMIM:614753, 1/3)
- NFU1: hereditary spastic paraplegia 93 (OMIM:620938, 9/17)
- NKX6-2: NKX6-2-related autosomal recessive hypomyelinating leukodystrophy (ORPHA:527497, very rare)
- NMNAT1: spondyloepiphyseal dysplasia, sensorineural hearing loss, impaired intellectual development, and leber congenital amaurosis (OMIM:619260, 1/1)
- NONO: Macrocephaly-intellectual disability-left ventricular non compaction syndrome (ORPHA:466791, occasional)
- NOVA2: neurodevelopmental disorder with or without autistic features and/or structural brain abnormalities (OMIM:618859, 2/6)
- NR2F1: Optic atrophy-intellectual disability syndrome (ORPHA:401777, frequent)
- NRROS: seizures, early-onset, with neurodegeneration and brain calcifications (OMIM:618875, 3/6)
- NT5C2: hereditary spastic paraplegia 45 (OMIM:613162, 5/8)
- NUP188: sandestig-stefanova syndrome (OMIM:618804, 2/2)
- OCA2: Angelman syndrome due to maternal 15q11q13 deletion (ORPHA:98794, frequent)
- OSGEP: Galloway-Mowat syndrome 3 (OMIM:617729)
- OTUD5: multiple congenital anomalies-neurodevelopmental syndrome, X-linked (OMIM:301056, 3/10)
- OTUD6B: intellectual developmental disorder with dysmorphic facies, seizures, and distal limb anomalies (OMIM:617452, 3/12)
- PAFAH1B1: 17p13.3 microduplication syndrome (ORPHA:217385, occasional); Miller-Dieker syndrome (ORPHA:531, occasional); Lissencephaly due to LIS1 mutation (ORPHA:95232, frequent)
- PAH: Maternal phenylketonuria syndrome (ORPHA:2209, occasional)
- PARS2: developmental and epileptic encephalopathy, 75 (OMIM:618437)
- PAX6: aniridia 1 (OMIM:106210)
- PCGF2 (polycomb group ring finger 2): turnpenny-fry syndrome (OMIM:618371)
- PCLO: pontocerebellar hypoplasia type 3 (OMIM:608027, 1/1)
- PCNT: Microcephalic osteodysplastic primordial dwarfism type II (ORPHA:2637, occasional)
- PDE6D: Joubert syndrome 22 (OMIM:615665, 1/1)
- PDHA1: Pyruvate dehydrogenase E1-alpha deficiency (ORPHA:79243, occasional)
- PDHB (pyruvate dehydrogenase E1 subunit beta): Pyruvate dehydrogenase E1-beta deficiency (ORPHA:255138, occasional)
- PDHX: Pyruvate dehydrogenase E3-binding protein deficiency (ORPHA:255182, occasional)
- PGAP1: intellectual disability, autosomal recessive 42 (OMIM:615802, 1/1)
- PGAP2 (post-GPI attachment to proteins 2): hyperphosphatasia with impaired intellectual development syndrome 3 (OMIM:614207, 1/2)
- PHGDH: 3-phosphoglycerate dehydrogenase deficiency, infantile/juvenile form (ORPHA:79351, occasional)
- PI4K2A: neurodevelopmental disorder with hyperkinetic movements, seizures, and structural brain abnormalities (OMIM:620732, 3/3)
- PIGA: multiple congenital anomalies-hypotonia-seizures syndrome 2 (OMIM:300868, 9/9)
- PIGB: developmental and epileptic encephalopathy, 80 (OMIM:618580, 3/14)
- PIGG: Early-onset epilepsy-intellectual disability-brain anomalies syndrome (ORPHA:488635, frequent); intellectual disability, autosomal recessive 53 (OMIM:616917, 1/5)
- PIGN: Multiple congenital anomalies-hypotonia-seizures syndrome (ORPHA:280633, occasional)
- PIGP: developmental and epileptic encephalopathy, 55 (OMIM:617599); Early infantile developmental and epileptic encephalopathy (ORPHA:1934, occasional)
- PIGQ: Early infantile developmental and epileptic encephalopathy (ORPHA:1934, occasional)
- PIGU: glycosylphosphatidylinositol biosynthesis defect 21 (OMIM:618590, 3/5)
- PIK3R2 (phosphoinositide-3-kinase regulatory subunit 2): megalencephaly-polymicrogyria-polydactyly-hydrocephalus syndrome 1 (OMIM:603387)
- PITX1: clubfoot (OMIM:119800, 1/3)
- PLAA: PLAA-associated neurodevelopmental disorder (ORPHA:521426, frequent); neurodevelopmental disorder with progressive microcephaly, spasticity, and brain anomalies (OMIM:617527, 6/7)
- PLCB4: auriculocondylar syndrome 2B (OMIM:620458, 1/1)
- PLPBP: Pyridoxine-dependent-developmental and epileptic encephalopathy (ORPHA:3006, frequent)
- PNKP: Early infantile developmental and epileptic encephalopathy (ORPHA:1934, occasional); microcephaly, seizures, and developmental delay (OMIM:613402)
- POGZ: intellectual disability-microcephaly-strabismus-behavioral abnormalities syndrome (OMIM:616364, 11/18); White-Sutton syndrome (ORPHA:468678, very rare)
- POLG2: mitochondrial DNA depletion syndrome 16 (hepatic type) (OMIM:618528, 1/1)
- POLR1C: leukodystrophy, hypomyelinating, 11 (OMIM:616494, 8/8)
- POLR2A: neurodevelopmental disorder with hypotonia and variable intellectual and behavioral abnormalities (OMIM:618603, 2/16)
- POLR3A: Tremor-ataxia-central hypomyelination syndrome (ORPHA:447896, frequent); leukodystrophy, hypomyelinating, 7, with or without oligodontia and/or hypogonadotropic hypogonadism (OMIM:607694)
- POLR3B: leukodystrophy, hypomyelinating, 8, with or without oligodontia and/or hypogonadotropic hypogonadism (OMIM:614381, 4/4); leukodystrophy, hypomyelinating, 7, with or without oligodontia and/or hypogonadotropic hypogonadism (OMIM:607694)
- POLR3GL: short stature, oligodontia, dysmorphic facies, and motor delay (OMIM:619234, 1/1)
- POMT1 (protein O-mannosyltransferase 1): muscular dystrophy-dystroglycanopathy (congenital with brain and eye anomalies), type A1 (OMIM:236670); Congenital muscular dystrophy with intellectual disability (ORPHA:370968, occasional); muscular dystrophy-dystroglycanopathy (congenital with impaired intellectual development), type B, 1 (OMIM:613155, 1/5)
- POMT2: muscular dystrophy-dystroglycanopathy (congenital with brain and eye anomalies), type A1 (OMIM:236670); Congenital muscular dystrophy with intellectual disability (ORPHA:370968, occasional); muscular dystrophy-dystroglycanopathy (congenital with impaired intellectual development), type B, 2 (OMIM:613156)
- POU3F3: snijders blok-fisher syndrome (OMIM:618604, 2/11)
- PPFIBP1: neurodevelopmental disorder with seizures, microcephaly, and brain abnormalities (OMIM:620024, 7/14)
- PPP1R15B: Primary microcephaly-mild intellectual disability-young-onset diabetes syndrome (ORPHA:391408, occasional); microcephaly, short stature, and impaired glucose metabolism 2 (OMIM:616817, occasional)
- PPP1R21: neurodevelopmental disorder with hypotonia, facial dysmorphism, and brain abnormalities (OMIM:619383, 2/3)
- PPP2CA: Houge-Janssens syndrome 3 (OMIM:618354, 2/16)
- PPP2R1A: Houge-Janssens syndrome 2 (OMIM:616362, 5/8); Houge-Janssens syndrome type 2 (ORPHA:457284, frequent)
- PRKDC: severe combined immunodeficiency due to DNA-PKcs deficiency (OMIM:615966, occasional)
- PRMT7: Short stature-brachydactyly-obesity-global developmental delay syndrome (ORPHA:464288, occasional)
- PRPS1: X-linked intellectual disability-limb spasticity-retinal dystrophy-arginine vasopressin deficiency (ORPHA:423479, frequent)
- PRUNE1: neurodevelopmental disorder with microcephaly, hypotonia, and variable brain anomalies (OMIM:617481, 4/13)
- PSAP: combined PSAP deficiency (OMIM:611721)
- PSAT1: Phosphoserine aminotransferase deficiency, infantile/juvenile form (ORPHA:284417, frequent)
- PTPN23: neurodevelopmental disorder and structural brain anomalies with or without seizures and spasticity (OMIM:618890, 1/1)
- PUF60: Intellectual disability-cardiac anomalies-short stature-joint laxity syndrome (ORPHA:508498, occasional); 8q24.3 microdeletion syndrome (ORPHA:508488, occasional)
- PUS3: Severe growth deficiency-strabismus-extensive dermal melanocytosis-intellectual disability syndrome (ORPHA:488627, occasional)
- PYCR2 (pyrroline-5-carboxylate reductase 2): PYCR2-related microcephaly-progressive leukoencephalopathy (ORPHA:481152, frequent); leukodystrophy, hypomyelinating, 10 (OMIM:616420, 4/4)
- QARS1: diffuse cerebral and cerebellar atrophy - intractable seizures - progressive microcephaly syndrome (OMIM:615760)
- RAB18: Warburg micro syndrome 3 (OMIM:614222, 6/7)
- RAB3GAP1: Martsolf Syndrome 2 (OMIM:619420, 2/3); Warburg micro syndrome 1 (OMIM:600118)
- RAB3GAP2: Warburg micro syndrome 2 (OMIM:614225, 1/1)
- RAC1: intellectual developmental disorder, autosomal dominant 48 (OMIM:617751, 4/6); Microcephaly-corpus callosum and cerebellar vermis hypoplasia-facial dysmorphism-intellectual disability syndrome (ORPHA:500159, occasional)
- RAC3: neurodevelopmental disorder with structural brain anomalies and dysmorphic facies (OMIM:618577, 11/11)
- RAI1: 17p11.2 microduplication syndrome (ORPHA:1713, occasional); Potocki-Lupski syndrome (OMIM:610883)
- RALGAPA1 (Ral GTPase activating protein catalytic subunit alpha 1): neurodevelopmental disorder with hypotonia, neonatal respiratory insufficiency, and thermodysregulation (OMIM:618797, 4/4)
- RARS1: RARS-related autosomal recessive hypomyelinating leukodystrophy (ORPHA:438114, frequent); leukodystrophy, hypomyelinating, 9 (OMIM:616140)
- RB1: Monosomy 13q14 syndrome (ORPHA:1587, occasional)
- RELN: Lissencephaly syndrome, Norman-Roberts type (ORPHA:89844, occasional)
- REPS1: neurodegeneration with brain iron accumulation 7 (OMIM:617916, 2/2)
- RERE: RERE-related neurodevelopmental syndrome (ORPHA:494344, occasional); neurodevelopmental disorder with or without anomalies of the brain, eye, or heart (OMIM:616975, 6/8)
- RHOBTB2: Early infantile developmental and epileptic encephalopathy (ORPHA:1934, occasional); developmental and epileptic encephalopathy, 64 (OMIM:618004, 1/10)
- RMND1: combined oxidative phosphorylation defect type 11 (OMIM:614922)
- RNASEH2A: Aicardi-Goutières syndrome (ORPHA:51, frequent)
- RNASEH2B: Aicardi-Goutières syndrome (ORPHA:51, frequent)
- RNASEH2C: Aicardi-Goutieres syndrome 3 (OMIM:610329); Aicardi-Goutières syndrome (ORPHA:51, frequent)
- RNF13: developmental and epileptic encephalopathy, 73 (OMIM:618379, 2/2); RNF13-related severe early-onset epileptic encephalopathy (ORPHA:544503, frequent)
- RNU4-2: neurodevelopmental disorder with hypotonia, brain anomalies, distinctive facies, and absent language (OMIM:620851, 9/55)
- RNU4ATAC: Roifman syndrome (ORPHA:353298, frequent); microcephalic osteodysplastic primordial dwarfism type I (OMIM:210710, 1/10)
- RNU7-1: Aicardi-Goutières syndrome (ORPHA:51, frequent)
- RORA: intellectual developmental disorder with or without epilepsy or cerebellar ataxia (OMIM:618060, 1/9)
- RPS6KC1: neurodevelopmental disorder with spasticity, thin corpus callosum, and decreased brain white matter (OMIM:621460, 1/1)
- RSPRY1: Progressive spondyloepimetaphyseal dysplasia-short stature-short fourth metatarsals-intellectual disability syndrome (ORPHA:457395, occasional)
- RTTN: Microcephalic cortical malformations-short stature due to RTTN deficiency (ORPHA:468631, occasional)
- RUSC2: intellectual developmental disorder, autosomal recessive 61 (OMIM:617773, very rare)
- SACS: Autosomal recessive spastic ataxia of Charlevoix-Saguenay (ORPHA:98, frequent)
- SAMHD1: Aicardi-Goutières syndrome (ORPHA:51, frequent)
- SCAF4: Fliedner-Zweier syndrome (OMIM:620511, 1/8)
- SCN1B: Early infantile developmental and epileptic encephalopathy (ORPHA:1934, occasional)
- SCN2A: Early infantile developmental and epileptic encephalopathy (ORPHA:1934, occasional)
- SCN3A: developmental and epileptic encephalopathy, 62 (OMIM:617938, 2/6)
- SEPSECS: pontocerebellar hypoplasia type 2D (OMIM:613811); Pontocerebellar hypoplasia type 2 (ORPHA:2524, occasional)
- SETBP1: Schinzel-Giedion midface retraction syndrome (OMIM:269150); Schinzel-Giedion syndrome (ORPHA:798, frequent)
- SETD2: Rabin-Pappas syndrome (OMIM:620155, 9/12)
- SGSM3: autosomal recessive intellectual developmental disorder 84 (OMIM:620401, 1/5)
- SH3PXD2B (SH3 and PX domains 2B): Frank-Ter Haar syndrome (OMIM:249420, 1/1)
- SHMT2: neurodevelopmental disorder with cardiomyopathy, spasticity, and brain abnormalities (OMIM:619121, 5/5)
- SHOC2 (SHOC2 leucine rich repeat scaffold protein): Noonan syndrome-like disorder with loose anagen hair 1 (OMIM:607721, occasional)
- SIK1: Early infantile developmental and epileptic encephalopathy (ORPHA:1934, occasional)
- SIN3A: chromosome 15q24 deletion syndrome (OMIM:613406)
- SIX6: anophthalmia/microphthalmia-esophageal atresia syndrome (OMIM:206900)
- SLC1A2: developmental and epileptic encephalopathy, 41 (OMIM:617105, 2/3)
- SLC1A4: Spastic tetraplegia-thin corpus callosum-progressive postnatal microcephaly syndrome (ORPHA:447997, frequent); spastic tetraplegia-thin corpus callosum-progressive postnatal microcephaly syndrome (OMIM:616657)
- SLC25A10: mitochondrial DNA depletion syndrome 19 (OMIM:618972, 1/1)
- SLC25A22: Early infantile developmental and epileptic encephalopathy (ORPHA:1934, occasional)
- SLC25A24: Fontaine progeroid syndrome (OMIM:612289)
- SLC32A1: Early infantile developmental and epileptic encephalopathy (ORPHA:1934, occasional)
- SLC35A2 (solute carrier family 35 member A2): SLC35A2-CDG (ORPHA:356961, occasional); SLC35A2-congenital disorder of glycosylation (OMIM:300896, 1/3)
- SLC35B2: leukodystrophy, hypomyelinating, 26, with chondrodysplasia (OMIM:620269, 1/2)
- SLC4A10: neurodevelopmental disorder with hypotonia and characteristic brain abnormalities (OMIM:620746, 1/5)
- SLC5A6: neurodegeneration, infantile-onset, biotin-responsive (OMIM:618973, 3/3)
- SLC6A8: creatine transporter deficiency (OMIM:300352)
- SLC6A9: atypical glycine encephalopathy (OMIM:617301)
- SMARCE1: Coffin-Siris syndrome 5 (OMIM:616938)
- SMC1A: developmental and epileptic encephalopathy, 85, with or without midline brain defects (OMIM:301044, 2/11)
- SMG9: heart and brain malformation syndrome (OMIM:616920, 1/3)
- SNF8: developmental and epileptic encephalopathy 115 (OMIM:620783, 2/5)
- SNIP1: psychomotor retardation, epilepsy, and craniofacial dysmorphism (OMIM:614501, 2/2)
- SON: ZTTK syndrome (OMIM:617140, 1/7); ZTTK syndrome (ORPHA:500150, frequent)
- SOX2: anophthalmia/microphthalmia-esophageal atresia syndrome (OMIM:206900)
- SOX3: X-linked intellectual disability with isolated growth hormone deficiency (ORPHA:67045, occasional)
- SPG11: Autosomal recessive spastic paraplegia type 11 (ORPHA:2822, very frequent); hereditary spastic paraplegia 11 (OMIM:604360, 14/16); Charcot-Marie-Tooth disease axonal type 2X (OMIM:616668, 3/29)
- SPG21: Autosomal recessive spastic paraplegia type 21 (ORPHA:101001, frequent)
- SPTAN1: developmental and epileptic encephalopathy, 5 (OMIM:613477, 2/3)
- SRPX2: Rolandic epilepsy-speech dyspraxia syndrome (ORPHA:163721, occasional)
- SSR4: SSR4-CDG (ORPHA:370927, occasional); SSR4-congenital disorder of glycosylation (OMIM:300934, occasional)
- STAG2: Xq25 microduplication syndrome (ORPHA:521258, frequent)
- STAMBP (STAM binding protein): microcephaly-capillary malformation syndrome (OMIM:614261)
- STXBP1: developmental and epileptic encephalopathy, 4 (OMIM:612164, 1/5)
- SVBP: neurodevelopmental disorder with ataxia, hypotonia, and microcephaly (OMIM:618569, 2/6)
- TAF1: X-linked intellectual disability-global development delay-facial dysmorphism-sacral caudal remnant syndrome (ORPHA:480907, very frequent); intellectual developmental disorder, X-linked, syndromic 33 (OMIM:300966, 6/7)
- TAF2: microcephaly-thin corpus callosum-intellectual disability syndrome (OMIM:615599, 4/4); Microcephaly-thin corpus callosum-intellectual disability syndrome (ORPHA:397951, frequent)
- TARS2: combined oxidative phosphorylation defect type 21 (OMIM:615918, 1/1)
- TBC1D20: Warburg micro syndrome 4 (OMIM:615663, 4/7)
- TBC1D23: pontocerebellar hypoplasia, type 11 (OMIM:617695, 2/4)
- TBCD: Early-onset progressive diffuse brain atrophy-microcephaly-muscle weakness-optic atrophy syndrome (ORPHA:496641, very frequent); early-onset progressive diffuse brain atrophy-microcephaly-muscle weakness-optic atrophy syndrome (OMIM:617193, 6/7)
- TBCE: encephalopathy, progressive, with amyotrophy and optic atrophy (OMIM:617207); hypoparathyroidism-retardation-dysmorphism syndrome (OMIM:241410); Early-onset progressive encephalopathy-spastic ataxia-distal spinal muscular atrophy syndrome (ORPHA:496756, frequent)
- TBCK: TBCK-related encephalopathy-severe hypotonia-craniofacial dysmorphism syndrome (ORPHA:488632, frequent); hypotonia, infantile, with psychomotor retardation and characteristic facies 3 (OMIM:616900)
- TCF4: Pitt-Hopkins syndrome (OMIM:610954, 3/5)
- TECPR2 (tectonin beta-propeller repeat containing 2): hereditary spastic paraplegia 49 (OMIM:615031, 2/2); Hereditary sensory and autonomic neuropathy due to TECPR2 mutation (ORPHA:320385, occasional)
- TGFB1: inflammatory bowel disease, immunodeficiency, and encephalopathy (OMIM:618213)
- TMCO1: craniofacial dysmorphism, skeletal anomalies, and impaired intellectual development 1 (OMIM:213980); Cerebrofaciothoracic dysplasia (ORPHA:1394, very frequent)
- TMEM106B: leukodystrophy, hypomyelinating, 16 (OMIM:617964, 3/4)
- TMEM237: Joubert syndrome 14 (OMIM:614424, 1/19)
- TMTC3: lissencephaly 8 (OMIM:617255, 5/9)
- TMX2: neurodevelopmental disorder with microcephaly, cortical malformations, and spasticity (OMIM:618730, 6/6)
- TOE1: Pontocerebellar hypoplasia type 7 (ORPHA:284339, frequent); pontocerebellar hypoplasia type 7 (OMIM:614969)
- TOGARAM1: Joubert syndrome 37 (OMIM:619185, 1/5)
- TP73: ciliary dyskinesia, primary, 47, and lissencephaly (OMIM:619466)
- TRAPPC14: primary autosomal recessive microcephaly 25 (OMIM:618351, 3/3)
- TRAPPC6B: neurodevelopmental disorder with microcephaly, epilepsy, and brain atrophy (OMIM:617862, 4/4)
- TRAPPC9 (trafficking protein particle complex subunit 9): intellectual developmental disorder, autosomal recessive 13 (OMIM:613192, 2/3); Intellectual disability-obesity-brain malformations-facial dysmorphism syndrome (ORPHA:352530, very frequent)
- TREM2 (triggering receptor expressed on myeloid cells 2): polycystic lipomembranous osteodysplasia with sclerosing leukoencephalopathy 2 (OMIM:618193, 5/6); polycystic lipomembranous osteodysplasia with sclerosing leukoencephalopathy 1 (OMIM:221770)
- TREX1: Aicardi-Goutières syndrome (ORPHA:51, frequent)
- TRIM8: Early infantile developmental and epileptic encephalopathy (ORPHA:1934, occasional)
- TRMT10A: Primary microcephaly-mild intellectual disability-young-onset diabetes syndrome (ORPHA:391408, occasional)
- TRRAP: developmental delay with or without dysmorphic facies and autism (OMIM:618454, 1/24)
- TSEN15 (tRNA splicing endonuclease subunit 15): Pontocerebellar hypoplasia type 2 (ORPHA:2524, occasional)
- TSEN2: pontocerebellar hypoplasia type 2B (OMIM:612389); Pontocerebellar hypoplasia type 2 (ORPHA:2524, occasional)
- TSEN34: Pontocerebellar hypoplasia type 2 (ORPHA:2524, occasional)
- TSEN54: Pontocerebellar hypoplasia type 2 (ORPHA:2524, occasional)
- TTI2: Severe intellectual disability-short stature-behavioral abnormalities-facial dysmorphism syndrome (ORPHA:391307, occasional)
- TUBA1A: lissencephaly due to TUBA1A mutation (OMIM:611603, 2/8); Lissencephaly due to TUBA1A mutation (ORPHA:171680, frequent)
- TUBB: skin creases, congenital symmetric circumferential, 1 (OMIM:156610, 1/3)
- TUBB2A: complex cortical dysplasia with other brain malformations 5 (OMIM:615763, 1/2)
- TUBB2B: Polymicrogyria due to TUBB2B mutation (ORPHA:300573, occasional); complex cortical dysplasia with other brain malformations 7 (OMIM:610031, 1/5)
- TUBB3: complex cortical dysplasia with other brain malformations 1 (OMIM:614039, 8/9); Cortical dysgenesis with pontocerebellar hypoplasia due to TUBB3 mutation (ORPHA:300570, frequent); fibrosis of extraocular muscles, congenital, 3A, with or without extraocular involvement (OMIM:600638, 6/7)
- TUBGCP2: pachygyria, microcephaly, developmental delay, and dysmorphic facies, with or without seizures (OMIM:618737, 3/5)
- TYROBP: polycystic lipomembranous osteodysplasia with sclerosing leukoencephalopathy 1 (OMIM:221770)
- UBA5: developmental and epileptic encephalopathy, 44 (OMIM:617132)
- UBE3A: Angelman syndrome due to maternal 15q11q13 deletion (ORPHA:98794, frequent)
- UBE3B: oculocerebrofacial syndrome, Kaufman type (OMIM:244450)
- UBTF: childhood-onset motor and cognitive regression syndrome with extrapyramidal movement disorder (OMIM:617672, 1/1); Childhood-onset motor and cognitive regression syndrome with extrapyramidal movement disorder (ORPHA:500180, occasional)
- UGP2 (UDP-glucose pyrophosphorylase 2): developmental and epileptic encephalopathy, 83 (OMIM:618744, 5/14)
- UNC80: hypotonia, infantile, with psychomotor retardation and characteristic facies 2 (OMIM:616801, 1/4)
- USP7: Hao-Fountain syndrome due to 16p13.2 microdeletion (ORPHA:500055, frequent)
- USP9X: intellectual developmental disorder, X-linked 99, syndromic, female-restricted (OMIM:300968, 8/13); X-linked female restricted facial dysmorphism-short stature-choanal atresia-intellectual disability (ORPHA:480880, frequent)
- VAMP2: neurodevelopmental disorder with hypotonia and autistic features with or without hyperkinetic movements (OMIM:618760, 1/5)
- VARS1 (valyl-tRNA synthetase 1): neurodevelopmental disorder with microcephaly, seizures, and cortical atrophy (OMIM:617802, 2/2)
- VARS2: combined oxidative phosphorylation defect type 20 (OMIM:615917, 1/1)
- VPS11: leukodystrophy, hypomyelinating, 12 (OMIM:616683, 20/20); VPS11-related autosomal recessive hypomyelinating leukodystrophy (ORPHA:466934, frequent)
- VPS50 (VPS50 subunit of EARP/GARPII complex): neurodevelopmental disorder with microcephaly, seizures, and neonatal cholestasis (OMIM:619685, 2/2)
- VPS51: pontocerebellar hypoplasia, type 13 (OMIM:618606, 3/3)
- VPS53: pontocerebellar hypoplasia type 2E (OMIM:615851)
- VWA3B (von Willebrand factor A domain containing 3B): spinocerebellar ataxia, autosomal recessive 22 (OMIM:616948)
- WAC: Facial dysmorphism-developmental delay-behavioral abnormalities syndrome due to 10p11.21p12.31 microdeletion (ORPHA:284169, occasional); DeSanto-Shinawi syndrome due to WAC point mutation (OMIM:616708, occasional)
- WBP4: NEURODEVELOPMENTAL DISORDER WITH HYPOTONIA, FEEDING DIFFICULTIES, FACIAL DYSMORPHISM, AND BRAIN ABNORMALITIES (OMIM:620852, 3/8)
- WDR26: Intellectual disability-seizures-abnormal gait-facial dysmorphism syndrome (ORPHA:513456, occasional); Skraban-Deardorff syndrome (OMIM:617616)
- WDR45B: neurodevelopmental disorder with spastic quadriplegia and brain abnormalities with or without seizures (OMIM:617977, 5/5)
- WDR62: microcephaly 2, primary, autosomal recessive, with or without cortical malformations (OMIM:604317)
- WDR73 (WD repeat domain 73): Galloway-Mowat syndrome 1 (OMIM:251300)
- WDR81 (WD repeat domain 81): cerebellar ataxia, impaired intellectual development, and dysequilibrium syndrome 2 (OMIM:610185)
- WLS: Zaki syndrome (OMIM:619648, 3/5)
- WSB2: Luo-Agrawal neurodevelopmental syndrome (OMIM:621552, 1/2)
- WT1: aniridia 1 (OMIM:106210)
- WWOX (WW domain containing oxidoreductase): developmental and epileptic encephalopathy, 28 (OMIM:616211, 1/1)
- YARS1 (tyrosyl-tRNA synthetase 1): neurologic, endocrine, and pancreatic disease, multisystem, infantile-onset 2 (OMIM:619418, 2/2)
- YIF1B: Kaya-Barakat-Masson syndrome (OMIM:619125, 1/6)
- YWHAE: 17p13.3 microduplication syndrome (ORPHA:217385, occasional); Miller-Dieker syndrome (ORPHA:531, occasional)
- YY1: Gabriele-de Vries syndrome (ORPHA:506358, occasional)
- ZBTB20 (zinc finger and BTB domain containing 20): Primrose syndrome (OMIM:259050, 5/8)
- ZEB2: Mowat-Wilson syndrome (OMIM:235730); Mowat-Wilson syndrome due to a ZEB2 point mutation (ORPHA:261552, frequent); Mowat-Wilson syndrome due to monosomy 2q22 (ORPHA:261537, frequent)
- ZFR: Autosomal recessive spastic paraplegia type 71 (ORPHA:401840, frequent)
- ZFX: intellectual developmental disorder, X-linked, syndromic 37 (OMIM:301118, 1/12)
- ZFYVE26: hereditary spastic paraplegia 15 (OMIM:270700); Kjellin syndrome (ORPHA:100996, very frequent)
- ZMIZ1: neurodevelopmental disorder with dysmorphic facies and distal skeletal anomalies (OMIM:618659)
- ZNF148: global developmental delay, absent or hypoplastic corpus callosum, and dysmorphic facies (OMIM:617260, 1/4)
- ZNF462: Weiss-Kruszka syndrome (OMIM:618619, 3/15)
- ZNHIT3: PEHO syndrome (OMIM:260565)
- ZRSR2: orofaciodigital syndrome 21 (OMIM:301132, 1/1)
- ZSWIM6: acromelic frontonasal dysostosis (OMIM:603671, 1/4)

Genes in whose patients this phenotype was looked for and not seen (4):
- KMT2D (lysine methyltransferase 2D): Kabuki syndrome 1 (OMIM:147920, 0/6)
- SNF8 : neurodevelopmental disorder plus optic atrophy (OMIM:620784, 0/4)
- KDM6A (lysine demethylase 6A): Kabuki syndrome 1 (OMIM:147920, 0/6)
- SETD2 : autosomal dominant intellectual developmental disorder 70 (OMIM:620157, 0/3)

Further genes annotated to more specific terms (1):
BUB1B

Phenotype: Hypoplasia of the corpus callosum
Underdevelopment of the corpus callosum.
Identifier: HP:0002079
Synonyms: Corpus callosum hypoplasia; Hypoplasia of corpus callosum; Hypoplastic corpus callosum; Underdevelopment of part of brain called corpus callosum
Parent terms: is a Aplasia/Hypoplasia of the corpus callosum
Child terms with annotated genes: Hypodysplasia of the corpus callosum (1)
